Disease: Roussy-Lévy syndrome
Species: Homo sapiens
Database: Orphanet rare diseases and associated genes
Description: A rare demyelinating hereditary motor and sensory neuropathy characterized by prominent gait ataxia, pes cavus, tendon areflexia, distal limb weakness, tremor in the upper limbs, distal sensory loss, kyphoscoliosis, and progressive muscle atrophy. The disease becomes symptomatic in infancy or childhood, mode of inheritance is autosomal dominant.
Identifier: ORPHA:3115
Parent terms: is a Autosomal dominant hereditary demyelinating motor and sensory neuropathy

Associated genes (2):
- MPZ (myelin protein zero): disease-causing germline mutation(s), PMID:10553995
- PMP22 (peripheral myelin protein 22): disease-causing germline mutation(s), PMID:9543325 PMID:18592125
